Organism: Rattus norvegicus
Source: Rat Genome Database disease ontology annotations
Evidence codes: ISO sequence orthology

Genes annotated directly (7):
- Nfia (nuclear factor I/A): ISO from ClinVar
- Pomc (proopiomelanocortin): ISO from CTD PMID:1965992
- Tsc2 (TSC complex subunit 2): ISO from ClinVar PMID:23514105
- Puf60 (poly-U binding splicing factor 60): ISO from ClinVar PMID:18059478
- Spop (speckle type BTB/POZ protein): ISO from ClinVar PMID:25741868
- Ptpn11 (protein tyrosine phosphatase, non-receptor type 11): ISO from ClinVar PMID:11992261
- Fbxw4 (F-box and WD repeat domain containing 4): ISO from ClinVar PMID:25741868

Further genes annotated to more specific terms (232):
Tbx1, Htr2b, Cma1, Xirp1, Cacna1d, Nebl, Alpk3, Ndufb11, Slc19a2, Ilk, Nppa, Fhod3, Ahr, Irf9, Shoc2, Rbm20, Csrp3, Lama4, Ctsl, Gtpbp3, Ucn, Ndufs1, Hspb1, Col1a2, Pkd1,
Cyp1a1, Casr, Trim63, Tpm1, Mmp1, Etfdh, Agl, Mto1, Myl3, Atpaf2, Pkp2, Kcnq2, Uqcrc1, Myc, Tnni3, Emd, Fasn, Tcap, Mmp2, Rit1, Des, Map1lc3a, Sos1, Corin, Igf1r,
Tmem43, Myh6, Gaa, Nexn, Mmp9, Dmd, Mir208b, Pgap3, Hfe, Ctf1, Cav3, Pln, Ttn, Elac2, Ctnna3, Calm3, Lamp2, Akap6, Dtna, Pdlim3, Dsc2, Cav1, Sgcd, Yy1, F5,
Slc22a5, Nsd2, Acad9, Dsp, Fkrp, Tmem70, Cyp1b1, Kcnj5, Tnnt2, Flnc, Cs, Tubb5, Cep290, Trpm4, Ldb3, Cyp2e1, Myh7, Kcnq1, Actc1, Taf10, Casq2, Hesx1, Pmpca, Myl4, Dsg2,
Myh7b, Mypn, Ighe, Scnn1b, Alms1, Ace2, Naa10, Hey2, Nmnat2, Myl9, Rassf1, Fads2, Celsr3, Nipbl, Slc9a1, Prkag2, Kat8, Cplane1, Jph2, Cacna1c, Pex6, Abcc9, Traf6, Trmu, Ryr2,
Klhl41, Mtpn, Lpl, Braf, Vars2, Nkx2-5, Myh7b<em1Blar>, Mybpc3, Becn1, Scn5a, Mib1, Ncf1, Raf1, Klhl24, Ephx2, Gata5, Tgfb1, Map2k2, Vcl, Prdm16, Ttr, Icam1, Col4a4, Tnnc1, Pccb,
Gjb3, Calr3, Myo6, Ank2, Oxtr, Lamp2<em1>, Cyp4f5, Frzb, Atp5po, Coa6, Myoz2, Pepd, Kcnj2, Akap9, Hspd1, Igf1, Kcne1, Actn2, Rnf123, Tbca, Npm1, Timp2, Nme1, Kcnh2, Naa15,
Cc2d2a, Cryab, Slc30a5, Capn2, Ins2, Bag3, Myl7, Hbb-b1, Aars2, Enpp1, Cacnb2, Agt, Ndufs2, Nf1, Txnrd2, Bcl2, Edn1, Lmna, Ctnnb1, Mylk2, Obscn, Fhl1, Mybphl, Slc25a4, Nppb,
Map3k7, Pla2g6, Polg, Hmox1, Tmpo, Ankrd1, Coa5, Idh2, Cd36, Fxn, Gja5, Retn, Cyp4f4, Lztr1, Dnmt1, Fbxo32, Plcb4, Casp3, Adgrl4, Fnip1, Hcn4, Myl2, Acacb, Myom1, Tp53,
Adm, Jup, Agk, Asxl3, Mir451a, Gla, Cox15

Disease: subvalvular aortic stenosis
An aortic valve stenosis that is characterized by a narrowing of the section of the heart under the aortic valve resulting in left ventricular outflow obstruction.
Identifier: DOID:5805
Synonyms: aortic subvalvular stenoses; subaortic stenosis
Parent terms: is a aortic valve stenosis
Child terms with annotated genes: hypertrophic cardiomyopathy (234); discrete subaortic stenosis (1)
